# clathrin-coated pit

Organism: Drosophila melanogaster
Source: FlyBase phenotype annotations (phenotypic class, or the anatomical structure affected)

Genes whose perturbation gives this phenotype (4):
- Cubn2 (Cubilin 2): Cubn2<E3-1> (larval stage) PMID:34738617
- shi (shibire): shi<1> PMID:1692513; shi<1> PMID:1833511
- Pcyt1 (Phosphocholine cytidylyltransferase 1): Pcyt1<299> PMID:14536058
- yl (yolkless): yl<262b> PMID:2886508; yl<9> PMID:2886508
